# familial adult myoclonic epilepsy 4

Organism: Homo sapiens
Source: Alliance of Genome Resources disease annotations
Evidence codes: IAGP association of genotype and phenotype; IEA electronic annotation

A familial adult myoclonic epilepsy that has material basis in heterozygous mutation in the YEATS2 gene on chromosome 3q27.1.

Associated genes (1):
- YEATS2 (YEATS domain containing 2): implicated via orthology, IEA based on Yeats2 (Dme) | implicated, IAGP

Identifier: DOID:0111693
Synonyms: FAME4; familial cortical myoclonic tremor and epilepsy 4; familial cortical myoclonic tremor with epilepsy 4; FCMTE4; YEATS2-RELATED CONDITION
Parent terms: is a autosomal dominant disease; is a familial adult myoclonic epilepsy
